cellular response to metal ion
Homo sapiens, Harmonizome dataset GO Biological Process Annotations 2025

Any process that results in a change in state or activity of a cell (in terms of movement, secretion, enzyme production, gene expression, etc.) as a result of a metal ion stimulus. (Gene Ontology, GO_0071248)

Link: http://amigo.geneontology.org/amigo/term/GO:0071248
Set type: biological process
Association: gene-biological process associations from curated gene annotations
Measurement: association by literature curation

Genes (113):
ACER1, ADCY1, ADCY7, ADCY8, ADD1, ADGRV1, AKR1C3, ALOX15, ALOX5AP, ANK3, AQP2, ASPH, ATP13A2, B2M, BMP6, BNIP3, BRAF, CACNA1H, CAMK2D, CAPN3, CDKN1B, CHP2, CLIC4, CPNE1, CPNE2,
CPNE3, CPNE4, CPNE5, CPNE6, CPNE7, CPNE8, CPNE9, CRHBP, CYP11B1, CYP11B2, DAXX, DPEP1, ECT2, FBP1, FZR1, GLRA1, GLRA2, GUCA1ANB-GUCA1A, HFE, HPCA, HSF1, HVCN1, IQGAP1, ITPKA, ITPKB,
ITPKC, KCNA1, KCNH1, LCE1D, LGMN, LLGL1, LRRK2, MCOLN1, MEF2A, MEF2C, MICU1, MICU2, MICU3, MINDY4, MPP2, MT1A, MT1B, MT1E, MT1F, MT1G, MT1H, MT1HL1, MT1M, MT1X, MT2A,
MT3, MT4, NEK7, NEUROD2, NLGN1, NRXN1, P2RX4, PEDS1, PLCG2, PPIF, PRKAA1, PRKAA2, PRKD2, PRKN, PRNP, RASA4, RASGRP2, RYR1, RYR3, SCN5A, SLC12A2, SLC13A2, SLC13A5, SLC25A24, SLC25A39,
SLC41A1, SLFN14, SMPD1, SNCA, SUMO1, SYT1, TF, TFAP2A, TFR2, TIGAR, TRPM2, WNT5A, ZNF658
